Gene set: RESTING MONOCYTE GNF
Species: Homo sapiens
Database: SignatureDB (Staudt laboratory)

Genes (184):
ADAP2, GPAT3, AIF1, ALDH3B1, ANXA2, APLP2, APOBEC3A, AQP9, ARHGEF40, ASAH1, ASGR1, ASGR2, BPI, BST1, SMCO4, C19orf38, C5AR1, CASKIN1, CCR1, CD14, CD163, CD1D, CD300LB, CD33, CD93, CDA, CEBPA, CEBPB, CEBPD, CFD, CFP, CHST7, CITED4, CKAP4, CLU, COTL1, CPNE9, CPPED1, CRISPLD2, CSF1R, CSF3R, CSTA, CTSS, CYP1B1, CYP27A1, DHX57, DMXL2, DPYD, DUSP1, DUSP6, EPB41L3, F13A1, F5, FAM131B, FBP1, FBXL5, FCAR, FCGR1A, FCGR1BP, FCGR2A, FCN1, FGL2, FKBP1A, FOLR3, FPR1, FPR2, FXYD6, GAS7, GCA, GPBAR1, HAL, HBEGF, HCK, HIVEP3, HK3, HNMT, HOMER3, HPSE, IFI30, IFIT1, IGSF6, IL1RN, IRAK3, IRS2, ITGA2B, KCNE3, SPIDR, LILRA2, LILRA3, LILRA5, LILRB2, LILRB3, PLPPR2, LRP1, LST1, MAFB, MARVELD1, MEGF9, MGST1, MNDA, MTARC1, MTCH2, MTMR11, NACC2, NAPRT, NCF2, NINJ1, NLRP12, NOD2, NRG1, NRGN, NUDT14, NUP214, P2RY13, P2RY2, PADI2, PADI4, PILRA, PKM, PLAUR, PLBD1, PLXNC1, PPT1, PRAM1, PTAFR, PYGL, QPCT, RAB20, RAB31, RADIL, RASGRP4, RBP7, RENBP, RETN, RIN2, RNASE2, S100A10, S100A11, S100A12, S100A8, S100A9, S100P, SECTM1, MSRB1, SERPINA1, SIRPA, SIRPB1, SLC11A1, SLC27A1, SLC31A2, SLC46A2, SLC7A7, SMARCD3, SPI1, SPINT1, SULT1A1, TBC1D2, TBXAS1, TIMP1, TIMP2, TKT, TLR2, TLR4, TMEM176A, TMEM176B, TNFAIP2, TNFRSF1A, TNFSF10, TNFSF12-TNFSF13, TPPP3, TRAPPC5, TREM1, TTYH3, TYMP, UBE2D1, VCAN, VNN1, VNN2, VSTM1, WLS, ZNF467, ZNF569, ZNHIT2, ZYX
